# hypertrophic cardiomyopathy 8

Organism: Drosophila melanogaster
Source: Alliance of Genome Resources disease annotations
Evidence codes: IEA electronic annotation

A familial hypertrophic cardiomyopathy that has material basis in homozygous or heterozygous mutation in the MYL3 gene.

Associated genes (2):
- Mlc-c (Myosin light chain cytoplasmic): implicated via orthology, IEA based on MYL3 (Hsa)
- Mlc1 (Myosin alkali light chain 1): implicated via orthology, IEA based on MYL3 (Hsa)

Identifier: DOID:0110314
Synonyms: cardiomyopathy, familial hypertrophic, 8; cardiomyopathy hypertrophic mid-left ventricular chamber type 1; CMH8
Parent terms: is a familial hypertrophic cardiomyopathy
